erythroid cell
Homo sapiens, Harmonizome dataset TISSUES Curated Tissue Protein Expression Evidence Scores

Cell that will give rise to erythrocytes. (BRENDA Tissue and Enzyme Source Ontology, BTO_0002731)

Set type: tissue
Association: protein-tissue associations by integrating evidence from manual literature curation
Measurement: association by literature curation

Genes (39):
- ACHE (acetylcholinesterase (Yt blood group))
- ADD1 (adducin 1)
- ADD2 (adducin 2)
- ALDH1A1 (aldehyde dehydrogenase 1 family member A1)
- ATP2B1 (ATPase plasma membrane Ca2+ transporting 1)
- ATP2B4 (ATPase plasma membrane Ca2+ transporting 4)
- BBS1 (Bardet-Biedl syndrome 1)
- BLVRB (biliverdin reductase B)
- BMI1 (BMI1 proto-oncogene, polycomb ring finger)
- CAT (catalase)
- CD44 (CD44 molecule (IN blood group))
- CD47 (CD47 molecule)
- CD58 (CD58 molecule)
- CTSE (cathepsin E)
- CYB5A (cytochrome b5 type A)
- CYB5R3 (cytochrome b5 reductase 3)
- DMTN (dematin actin binding protein)
- EPB41 (erythrocyte membrane protein band 4.1)
- EPB42 (erythrocyte membrane protein band 4.2)
- EPOR (erythropoietin receptor)
- GANC (glucosidase alpha, neutral C)
- GATA1 (GATA binding protein 1)
- GFUS (GDP-L-fucose synthase)
- GLO1 (glyoxalase I)
- GSR (glutathione-disulfide reductase)
- KLF11 (KLF transcription factor 11)
- LANCL1 (LanC like glutathione S-transferase 1)
- MPP1 (MAGUK p55 scaffold protein 1)
- MT1E (metallothionein 1E)
- PCMT1 (protein-L-isoaspartate (D-aspartate) O-methyltransferase)
- PGK1 (phosphoglycerate kinase 1)
- PLSCR1 (phospholipid scramblase 1)
- PRDX2 (peroxiredoxin 2)
- PRDX6 (peroxiredoxin 6)
- PUDP (pseudouridine 5'-phosphatase)
- SKP1 (S-phase kinase associated protein 1)
- STOM (stomatin)
- UBR1 (ubiquitin protein ligase E3 component n-recognin 1)
- ZSCAN29 (zinc finger and SCAN domain containing 29)
